Disease: selective IgA deficiency disease
Species: Rattus norvegicus
Database: Rat Genome Database disease ontology annotations
Description: A selective immunoglobulin deficiency disease that is the result of a deficiency of immunoglobulin A (IgA), an antibody that protects against infections of the mucous membranes lining the mouth, airways, and digestive tract.
Identifier: DOID:11701
Synonyms: Gamma-a-globulin, selective deficiency of; IGAD1; Iga, selective deficiency of; immunoglobulin A deficiency; Immunoglobulin A Deficiency 1; immunoglobulin A, selective deficiency of
Parent terms: is a immunoglobulin alpha deficiency; is a dysgammaglobulinemia
Evidence codes: ISO sequence orthology

Genes annotated directly (1):
- Tnfrsf13b (TNF receptor superfamily member 13B): ISO from ClinVar PMID:17697196
